Organism: Homo sapiens
Source: Harmonizome dataset TargetScan Predicted Nonconserved microRNA Targets
Set type: microRNA
Association: target gene-microRNA associations predicted using nonconserved miRNA seed sequences
Measurement: association by computational motif search

Genes (270):
GPC4, ALDH3A2, GKN2, SULT1C2, PALM2AKAP2, CALML4, APRG1, SLTM, PRLHR, TMPRSS11A, ELF2, GLRX3, ZNF714, DCT, KLHL7, MEOX1, SCNN1A, NXPE4, TSPAN33, FOLR1, KLHL20, CLEC2D, IRAG2, PPM1N, ELMOD2,
PDZD7, TCEAL5, TUBGCP3, PRPF38A, MKRN2OS, CDKAL1, FAM217A, GCC1, SFTPB, ISLR, AP4S1, PRDM1, MAPK8IP1, SEPTIN14, TCEAL6, FCRL4, MRPL52, TCEAL3, KDELR3, EIF2AK2, FAAH, IFT140, ADAT1, SERPINH1, TMEM184C,
RBM25, HSBP1, LMCD1, ADRA1A, ARHGEF39, OSBP, TMPRSS3, MBD4, CTNND1, INSYN2A, TRIM6, EYA4, IL18BP, CHRM2, DENND5B, AK2, DDX51, CCL5, WHAMM, CD151, ZNF90, MIER1, RBBP9, LYN, CCDC184,
FAT1, PDK3, GRPEL2, USP54, GPR119, THUMPD3, NFKB2, MTMR3, MMP19, HIGD1A, EEFSEC, SNAP29, BCAM, CNOT1, GRM2, AMTN, PAX7, KRT31, SPIN3, SERINC1, PTRH2, RBM18, EIF2B1, APOF, SEPTIN8,
MED20, EGFR, ADAMTS4, HP1BP3, F2RL2, GALNT4, HSD11B2, RAD50, RP2, ANOS1, KCTD18, POC1B-GALNT4, XKR4, PCARE, ONECUT2, HPDL, C16orf82, LZTFL1, NAPG, DISC1, TMEM50B, ODR4, CDK16, RAB3A, PRSS16,
RAC2, CHM, GPR3, PSMB2, PI4KB, ZNF585A, SV2A, UBA1, SLC25A3, TBX19, COIL, EI24, ATF7IP2, SAT1, RECK, GRIK2, CEP128, RIBC1, ADTRP, METTL9, SERF2, TTC19, AFAP1, DNM1, SEMA4G,
LURAP1L, XDH, NLK, ABCC4, PML, GATC, BLOC1S5, PCDH15, FLT3LG, UAP1, TENM2, STC1, P2RX7, RAD51D, MIEF1, JHY, APC, EPHA6, DSCAML1, HS3ST2, MAPK4, ZNF177, TMED2, C18orf63, ZNF175,
NRP2, CACNA2D4, BMP7, IQGAP3, TMEM43, ZNF559-ZNF177, EPB41L3, FKBP7, PYM1, ATP2A2, OSMR, UNC13A, ZNF554, MYADM, RBM23, CCDC170, FCER1G, ZNF785, KDM3A, NAT2, MAP6, LINC02898, PHACTR1, DIPK2B, XG,
RFFL, C15orf32, ZFX, TTPAL, RBMX, ZBTB40, ARSD, GIGYF2, DR1, UBB, SH2D1B, CADPS2, TRMT10C, RASAL2, DCDC1, PPM1L, SNAP47, CCNI2, SLC10A1, TYW5, GOLGA3, KCNMA1, SOX2, QNG1, ABLIM1,
GPLD1, CHN2, NCOR1, PHAX, VWA5B1, SKA3, PUDP, HECTD3, SKI, PAPPA2, PSME4, ERC1, RTL6, ST8SIA3, ADRA2A, GINS2, KYAT3, ABI3, ARHGEF26, RBM20, RTBDN, FAM163A, TVP23C-CDRT4, HAPSTR1, IRGQ,
VCF1, PNPO, PSMA1, RAB28, CDRT4, COG3, CYP3A4, BAP1, IRF9, SPRY4, SLC39A4, SRPRB, RBL2, TMEM255A, RORC, WBP1, ZNF549, RAP1GAP2, FRAS1, UBD

Gene list: hsa-miR-4259
Link: http://www.targetscan.org/cgi-bin/targetscan/vert_70/targetscan.cgi?mirg=hsa-miR-4259
